Organism: Homo sapiens
Source: Probes & Drugs

Targets (10):
- FTL (ferritin light chain): biochemical pActivity 4.3
- ALDH1A1 (aldehyde dehydrogenase 1 family member A1): biochemical pActivity 4.55
- HTT (huntingtin): biochemical pActivity 4.45
- HSD17B10 (hydroxysteroid 17-beta dehydrogenase 10): biochemical pActivity 4.9
- GAA (alpha glucosidase): biochemical pActivity 4.7
- MAPK1 (mitogen-activated protein kinase 1): biochemical pActivity 4.8
- HPGD (15-hydroxyprostaglandin dehydrogenase): biochemical pActivity 4.7
- MAPT (microtubule associated protein tau): biochemical pActivity 4.75
- KDM4E (lysine demethylase 4E): biochemical pActivity 4.65
- RORC (RAR related orphan receptor C): biochemical pActivity 5.22

Compound: ML005 Analog
